# Vitamin C (ascorbate) metabolism

Organism: Rattus norvegicus
Source: Reactome, Enrichment Map gene sets
Note: members projected from human orthologs

Genes (8):
Cyb5a, Cyb5r3, Gsto1, Gsto2, Slc23a1, Slc23a2, Slc2a1, Slc2a3

Identifier: 10185029
